ZNF528
Homo sapiens, miEAA, NPInter mature

microRNAs (9):
- hsa-miR-128-3p
- hsa-miR-506-3p
- hsa-miR-216a-3p
- hsa-miR-124-3p
- hsa-miR-146b-3p
- hsa-miR-711
- hsa-miR-339-3p
- hsa-miR-224-3p
- hsa-miR-1915-3p
